Organism: Danio rerio
Source: FishEnrichr library GO Biological Process 2018
Set type: genes annotated to a Gene Ontology biological process

Genes (51):
- ptgir (prostaglandin I2 receptor)
- adcy1a (adenylate cyclase 1a)
- adcy5 (adenylate cyclase 5)
- gpr26 (G protein-coupled receptor 26)
- ptger4a (prostaglandin E receptor 4 (subtype EP4) a)
- adra2c (adrenoceptor alpha 2C)
- hrh3 (histamine receptor H3)
- adra1d (adrenoceptor alpha 1D)
- drd2a (dopamine receptor D2a)
- drd2l (dopamine receptor D2 like)
- drd7 (dopamine receptor D7)
- lhcgr (luteinizing hormone/choriogonadotropin receptor)
- LOC100331077 (histamine H3 receptor)
- adrb3b (adrenoceptor beta 3b)
- adrb3a (adrenoceptor beta 3a)
- LOC563567 (D(1)-like dopamine receptor)
- ptger4b (prostaglandin E receptor 4 (subtype EP4) b)
- fshr (follicle stimulating hormone receptor)
- adcyap1b (adenylate cyclase activating polypeptide 1b)
- drd4-rs (dopamine receptor D4 related sequence)
- tbxa2r (thromboxane A2 receptor)
- adcy6a (adenylate cyclase 6a)
- adrb1 (adrenoceptor beta 1)
- adra2da (adrenergic, alpha-2D-, receptor a)
- mc4r (melanocortin 4 receptor)
- adra1ba (adrenoceptor alpha 1Ba)
- rxfp1 (relaxin family peptide receptor 1)
- vip (vasoactive intestinal peptide)
- adra1aa (adrenoceptor alpha 1Aa)
- ptger4c (prostaglandin E receptor 4 (subtype EP4) c)
- vipb (vasoactive intestinal peptide b)
- pthlhb (parathyroid hormone-like hormone b)
- drd1a (dopamine receptor D1a)
- adra2a (adrenoceptor alpha 2A)
- drd6b (dopamine receptor D6b)
- LOC100330650 (alpha-2B adrenergic receptor)
- adra1ab (adrenoceptor alpha 1Ab)
- ptger1a (prostaglandin E receptor 1a (subtype EP1))
- adcy1b (adenylate cyclase 1b)
- adcy6b (adenylate cyclase 6b)
- adra2b (adrenoceptor alpha 2B)
- adcy8 (adenylate cyclase 8 (brain))
- adra1bb (adrenoceptor alpha 1Bb)
- taar19t (trace amine associated receptor 19t)
- drd2b (dopamine receptor D2b)
- adra2db (adrenergic, alpha-2D-, receptor b)
- ptger3 (prostaglandin E receptor 3 (subtype EP3))
- mc2r (melanocortin 2 receptor)
- adcyap1a (adenylate cyclase activating polypeptide 1a)
- pthlha (parathyroid hormone-like hormone a)
- drd1b (dopamine receptor D1b)

Gene set: adenylate cyclase-activating G-protein coupled receptor signaling pathway (GO:0007189)
